Organism: Homo sapiens
Source: GenCC gene-disease validity submissions

Genes (1):
- GRIN1 (glutamate ionotropic receptor NMDA type subunit 1): strong (autosomal recessive, PanelApp Australia) PMID:27164704 PMID:28051072

Disease: GRIN1-related complex neurodevelopmental disorder
Identifier: MONDO:1060123
